# pax-3 (Paired box protein 3 homolog)

Organism: Caenorhabditis elegans
Source: TFLink, small- and large-scale evidence

Targets (43):
akap-17A, atad-3, cdc-48.1, chaf-2, cnk-1, cox-5A, cyc-2.1, cyn-10, dnj-28, ech-5, egg-5, egl-30, emb-1, his-1, hsp-60, hsr-9, ldp-1, lig-4, lin-35, mog-4, mtcu-2, nhl-2, nrde-2, pak-2, pinn-1,
prp-19, rpa-2, rpl-15, rpl-18A, rpl-3, rpl-35, rpl-7A, rps-19, sco-1, sec-61.G, set-21, spcs-3, supr-1, tag-340, tasp-1, thoc-5, vps-51, wwp-1
